Therapeutic Target Database, clinical trial target

Drugs by highest clinical status
Phase 2: BAY 86-5044 (antagonist)
Discontinued in Phase 2: ORG-33628 (modulator)


Target: Progesterone (PG)
